Schwannoma
Homo sapiens, Enrichr library Rare Diseases AutoRIF Gene Lists

Set type: genes associated with a disease
Resource: https://amp.pharm.mssm.edu/geneshot/

Genes (112):
- ABO (ABO, alpha 1-3-N-acetylgalactosaminyltransferase and alpha 1-3-galactosyltransferase)
- ABR (ABR activator of RhoGEF and GTPase)
- ACTA2 (actin alpha 2, smooth muscle)
- AGA (aspartylglucosaminidase)
- ALK (ALK receptor tyrosine kinase)
- ANG (angiogenin)
- APC (APC regulator of Wnt signaling pathway)
- ARC (activity regulated cytoskeleton associated protein)
- AREG (amphiregulin)
- ASL (argininosuccinate lyase)
- BAD (BCL2 associated agonist of cell death)
- BCL2 (BCL2 apoptosis regulator)
- BCR (BCR activator of RhoGEF and GTPase)
- BDNF (brain derived neurotrophic factor)
- BIRC5 (baculoviral IAP repeat containing 5)
- BRAF (B-Raf proto-oncogene, serine/threonine kinase)
- C2 (complement C2)
- C3 (complement C3)
- C5 (complement C5)
- C6 (complement C6)
- C7 (complement C7)
- CASP3 (caspase 3)
- CCND1 (cyclin D1)
- CD34 (CD34 molecule)
- CD44 (CD44 molecule (IN blood group))
- CD68 (CD68 molecule)
- CD99 (CD99 molecule (Xg blood group))
- CDC42 (cell division cycle 42)
- CDK4 (cyclin dependent kinase 4)
- CDKN2A (cyclin dependent kinase inhibitor 2A)
- CEACAM5 (CEA cell adhesion molecule 5)
- CGA (glycoprotein hormones, alpha polypeptide)
- COIL (coilin)
- CSK (C-terminal Src kinase)
- CXCL12 (C-X-C motif chemokine ligand 12)
- CXCR4 (C-X-C motif chemokine receptor 4)
- DCAF1 (DDB1 and CUL4 associated factor 1)
- EED (embryonic ectoderm development)
- EGF (epidermal growth factor)
- EGFR (epidermal growth factor receptor)
- ERBB2 (erb-b2 receptor tyrosine kinase 2)
- ERBB3 (erb-b2 receptor tyrosine kinase 3)
- ESD (esterase D)
- FAS (Fas cell surface death receptor)
- FGF2 (fibroblast growth factor 2)
- GAN (gigaxonin)
- GDNF (glial cell derived neurotrophic factor)
- GFAP (glial fibrillary acidic protein)
- GK (glycerol kinase)
- GSS (glutathione synthetase)
- HIF1A (hypoxia inducible factor 1 subunit alpha)
- HP (haptoglobin)
- INHA (inhibin subunit alpha)
- KIN (Kin17 DNA and RNA binding protein)
- KIT (KIT proto-oncogene, receptor tyrosine kinase)
- KY (kyphoscoliosis peptidase)
- LARS1 (leucyl-tRNA synthetase 1)
- LZTR1 (leucine zipper like post translational regulator 1)
- MAL (mal, T cell differentiation protein (MAL blood group))
- MARCO (macrophage receptor with collagenous structure)
- MDM2 (MDM2 proto-oncogene)
- MIB1 (MIB E3 ubiquitin protein ligase 1)
- MITF (melanocyte inducing transcription factor)
- MKI67 (marker of proliferation Ki-67)
- MLANA (melan-A)
- MTOR (mechanistic target of rapamycin kinase)
- MVD (mevalonate diphosphate decarboxylase)
- NES (nestin)
- NF1 (neurofibromin 1)
- NF2 (NF2, moesin-ezrin-radixin like (MERLIN) tumor suppressor)
- NGFR (nerve growth factor receptor)
- NRG1 (neuregulin 1)
- NSF (N-ethylmaleimide sensitive factor, vesicle fusing ATPase)
- OSCAR (osteoclast associated Ig-like receptor)
- PAK1 (p21 (RAC1) activated kinase 1)
- PAK2 (p21 (RAC1) activated kinase 2)
- PALM (paralemmin)
- PCNA (proliferating cell nuclear antigen)
- PDGFRA (platelet derived growth factor receptor alpha)
- PDGFRB (platelet derived growth factor receptor beta)
- PI3 (peptidase inhibitor 3)
- POLE (DNA polymerase epsilon, catalytic subunit)
- POR (cytochrome p450 oxidoreductase)
- PRKAR1A (protein kinase cAMP-dependent type I regulatory subunit alpha)
- PTEN (phosphatase and tensin homolog)
- PTGS2 (prostaglandin-endoperoxide synthase 2)
- PTK2 (protein tyrosine kinase 2)
- RAC1 (Rac family small GTPase 1)
- RAN (RAN, member RAS oncogene family)
- REN (renin)
- RHO (rhodopsin)
- RHOA (ras homolog family member A)
- SMARCB1 (SWI/SNF related BAF chromatin remodeling complex subunit B1)
- SMARCE1 (SWI/SNF related BAF chromatin remodeling complex subunit E1)
- SMS (spermine synthase)
- SOX10 (SRY-box transcription factor 10)
- SRC (SRC proto-oncogene, non-receptor tyrosine kinase)
- SRI (sorcin)
- STAT3 (signal transducer and activator of transcription 3)
- STS (steroid sulfatase)
- SUZ12 (SUZ12 polycomb repressive complex 2 subunit)
- TERT (telomerase reverse transcriptase)
- TES (testin LIM domain protein)
- TGFB1 (transforming growth factor beta 1)
- TNF (tumor necrosis factor)
- TP53 (tumor protein p53)
- TTR (transthyretin)
- VEGFA (vascular endothelial growth factor A)
- VHL (von Hippel-Lindau tumor suppressor)
- VIP (vasoactive intestinal peptide)
- WT1 (WT1 transcription factor)
- YAP1 (Yes1 associated transcriptional regulator)
